t cell aggregation
Homo sapiens, Harmonizome dataset GO Biological Process Annotations 2015

The adhesion of one T cell to one or more other T cells via adhesion molecules. (Gene Ontology, GO_0070489)

Link: http://amigo.geneontology.org/amigo/term/GO:0070489
Set type: biological process

Genes (199):
RAG2, BCL2, MICB, SP3, NCK2, DPP4, BCL3, BLK, WNT4, ITK, CXCL12, SMAD3, IFNK, MALT1, CD1C, JAG2, TNFSF4, IFNA16, IL12B, ATP7A, CD86, PSEN2, CD3G, IRF1, PRKDC,
STAT5B, JMJD6, BAX, NCOR1, MICA, PTPN2, LEF1, IL18R1, MAFB, IRF4, PATZ1, TNFSF14, DOCK8, IFNA10, FZD5, CDK6, PIK3CG, GIMAP1, CD3D, PRLR, TNFSF8, F2RL1, BRAF, SATB1, CTPS1,
RSAD2, FADD, ZBTB1, RIPK3, LAT, RC3H2, RELB, DLG1, SLA2, BCL11B, RAB27A, FKBP1B, IL4, PAX1, SHH, ICAM1, GATA3, CD3E, IFNA14, PTGER4, PREX1, MPZL2, PIK3CD, CD4, EGR1,
IFNA6, DNAJA3, NCK1, SOX4, IL23A, DDOST, NHEJ1, PSEN1, CLEC7A, IFNW1, IFNE, ELF4, IFNA4, RORA, IFNAR1, CD7, IFNB1, APC, LCK, TXK, CD276, PTPN22, CTNNB1, NKX2-3, RUNX2,
TNFRSF4, LCP1, B2M, RAG1, HSH2D, CHD7, RPL22, WAS, RIPK2, CCND3, BCL11A, SLC11A1, FOXP3, TGFB1, CXCR4, TNFSF18, BATF, PPP3CB, IKZF1, PSMB10, KIT, CRIP3, ABL2, CRTAM, JAML,
HLA-E, FZD7, RHOH, IFNA21, IL7R, CD80, PTPRC, FYN, CD8A, BLM, LIG4, KIF13B, LILRB1, P2RX7, WNT1, TBX21, BTN3A1, VAV1, CXADR, ZFP36L2, FZD8, IFNA5, IFNA17, FOXP1, DOCK2,
RC3H1, ABL1, EOMES, TREML2, ANXA1, IL2, RORC, PPP3CA, AZI2, NKAP, STOML2, STAT5A, IFNG, ITGB2, CLEC4F, IL15, STX11, NEDD4, ITGAM, NCSTN, NLRC3, CBLB, RPS6, FUT7, CD2,
ZFP36L1, FKBP1A, TCF7, PKNOX1, CD8B, ZBTB32, CASP8, IFNA7, GLI3, TP53, ADAM17, ADA, CD28, INS, CD151, ZAP70, ITGAL, IFNA8, ITGAD, TCF3, SEMA4A, XRCC4, CADM1, HSPD1
